Organism: Mus musculus
Source: Enrichr library ESCAPE
Set type: gene sets from embryonic stem cell studies: binding targets, perturbation responses, interactions and screen hits
Resource: http://www.maayanlab.net/ESCAPE/

Up-regulated or higher (261):
1700030P01Rik, 2310010J17Rik, 2410006F04Rik, 2500002B13Rik, 2810455B08Rik, 4921513H07Rik, 4930444M15Rik, 5430417C01RIK, 9330199F22Rik, A2m, AA986695, Aard, Acaa2, Acad11, Acap1, Acox1, Acp6, Adam9, Adamtsl4, Adarb2, Adgre5, Ago2, AI115542, AI503316, Aldoc,
Alg5, Ampd3, Aqp3, Arpin, Aspg, Atp1a3, AU015738, AU018574, AU042410, Aurkc, Banp, Bbs2, BC021614, BC046404, Bmp4, Brme1, C730045O03Rik, Calca, Calcoco2, Camsap1, Capza1, Ccdc3, Ccdc66, Ccpg1, Cd38,
Cdyl2, Cep131, Cep192, Cep55, Cinp, Ckmt1, Clasp2, Clcn6, Clk1, Cnnm2, Cnpy1, Coq8a, Cox19, Cox7a1, Coxfa4l2, Cpne1, Crtac1, Crxos, Cstpp1, Cyp2s1, Cyp4f13, Cyp4f16, D10Mgi24, D12Bwg0892e, D19Ertd409e,
D630039A03Rik, Dhtkd1, Dnajc6, Dpp7, E2f2, Ech1, Ei24, Eif2s3y, Eif4b, Enox1, Epha4, Eps8l3, Etv4, Evi5, F11r, Fabp3, Fam25a, Fam81a, Fbxo2, Fbxo3, Fbxo6, Fbxw4, Fbxw7, Fcgrt, Fhod3,
Fkbp14, Fzd5, Gdap5, Gjb3, Gjb5, Gnai3, Golm1, Gpr108, Gripap1, Gtsf1, H2bc8, Hacl1, Hck, Hebp1, Hsd17b11, Hus1, Icam1, Ifrd1, Igsf21, Ildr1, Inhbb, Itgb7, Itpka, Kbtbd8, Kdelr3,
Khdc3, Kit, Klhl20, Krt42, Lasp1, Lgals3, Lifr, Liph, Lix1l, Lnpep, Lrrc34, Ly6a, Ly6g6d, Ly6g6e, Manba, Marf1, Mcf2, Mical1, Minpp1, Morc3, Mpc1, Mras, Msc, Mylpf, Myo1f,
Naa30, Naip3, Ndrg2, Nek1, Ngfr, Nos3, Notch4, Noxred1, Nupr1, Ooep, Otx2, Pcolce, Pcsk6, Pfkp, Pgap6, Pgbd5, Ggt1, Phf20, Pla2g1b, Plod1, Pmaip1, Pmepa1, Pmfbp1, Pnkd, Pole4,
Polr3gl, Pomt1, Ppil4, Ppm1j, Ppp1r12b, Prdx3, Prkci, Pros1, Psma8, Ptgis, Qtman, Ranbp2, Rapgef3, Rasgrp2, Rbm39, Retsat, Rev1, Rex2, Rhox5, Rmnd5b, Rnf157, Robo4, Rpap1, Rpp25, Rps24,
Sec24a, Sema4a, Setd2, Spp1, Sh3bgrl2, Sirt1, Slc17a9, Slc25a20, Slc25a36, Slc30a9, Slc44a1, Slc47a1, Smarcd3, Smc5, Smim14, Snord22, Sohlh2, Sorl1, Sox15, Sp3, Spink1, Srek1, St8sia1, Stag3, Steap1,
Stmn1, Stoml1, Sugp2, Synj1, Taok3, Tars2, Tbc1d23, Tcl1, Tcp11l2, Telo2, Tet2, Tfcp2l1, Tfpi, Tgm2, Thy1, Tle5, Tmem14a, Tmem209, Togaram1, Topbp1, Tradd, Trappc10, Trim63, Trip12, Trp53inp1,
Tspan17, Tst, Tstd3, Ttk, Ube2v2, Ugcg, Vax2, Vps50, Zfp428, Zfp57, Zfp715

Down-regulated or lower (346):
Hspb2, Ptp4a2, Akt1, Cldn7, Tnnc1, Lef1, Hbegf, Msl1, Rab10, Tmem54, Cep57, Igfbp3, Ergic2, Mmp14, Myh9, AU015836, Nnat, Kctd10, Cald1, Tead3, Ccdc86, Prtg, Anxa5, D7Zem2, Sparc,
Stag2, Lin28a, Wnt4, Arhgef16, Purb, Esrp1, Limd2, Lxn, Hmgb1, Auts2, Dek, Id2, Aggf1, Fgfbp1, Prr5l, Mbnl3, Itga3, Pnpla8, 6030432P03Rik, Lgalsl, Amotl2, Dcaf12l1, Cthrc1, Tubb6, Pa2g4,
Lmo4, Efhd1, Irgm1, Mapre1, Cldnd1, Calm3, Tmem125, Sgms1, Nufip2, Sephs2, Nectin3, Psmb10, Tbcel, Serpine1, Rexo2, Dnmt3b, Arpc5, Gclm, Thbs1, Cdc50b, Cbr3, Id3, Bbx, Fndc3c1, Fndc4,
Grb10, Adm2, Cdyl, Lrfn4, Nuak1, Cdkn2b, Ube2j1, Nts, Lima1, Parp12, Ext1, Fzd7, Acot1, Prom1, Palld, Fstl1, Cdkn1c, Crlf1, Selenop, Epcam, Kcnk1, Ddx3x, Flnb, Gpc4, Taf9,
Pcdh1, Hes6, Prss23, Gbp2b, Krt18, Sipa1l1, Smn1, Cdk6, Nptxr, Cldn4, Aass, Pgrmc1, Insm1, Errfi1, Bak1, Cfl2, Tpm4, Hnrnpdl, Bgn, Rhox6, Egr1, Nckap1, Skil, Bicd2, Nop58,
2610528J11Rik, Tmem88, Sec62, Xiap, Hoxa1, Acin1, Wls, Hipk2, Glipr2, Plk2, Parva, Notch3, Bfar, Col1a2, Cebpd, Ube2r2, B930046C15Rik, Cacnb3, Hemk2, Sash1, Ca4, Tspan7, Krt19, C230006B20, Magea9,
Irak1bp1, Hnrnpl, Rps6ka6, Iqgap1, Cbx5, Fgf15, Lefty1, BC031361, Sulf1, Pard6g, Tagln, Tsku, Zdhhc9, Stk17b, Rbm34, Bcl2l11, Uroc1, Anxa3, Rbm43, Ddx55, Arl4a, S100a11, Gas2l3, Rab10os, Gng10,
Krt8, Sall2, Krt7, Cxcl16, Mapk13, Tapbp, Dck, Or1x2, Add3, Rxylt1, Tesk1, Rab33b, Pls3, B2m, Abi2, Pgap4, Pisd-ps3, Pbrm1, Sf3b2, Lrig3, 9930017N22Rik, Hspa1b, Ptpn21, Ctdsp2, Rhox9,
Rhou, Sh3glb1, Hmgn3, Lrrn4, Khsrp, Septin4, Adgrl2, Son, Slc38a2, Cldn6, Pten, Pmp22, AL118294, Ptprf, Aff3, Notch2, Rhob, Cog7, Sox11, Gyg1, Zfp322a, Cited2, Slc40a1, Ccn1, Basp1,
Cd276, Fkrp, Dpysl2, Rala, D2Ertd612e, Sox3, Tic1, Rnf6, Slc16a3, Gadd45g, Tcpm1, Amotl1, Gsn, Nfatc3, Csf1, Midn, Pfn2, Btg2, ODZ3, Vnn1, AW743107, Sox18, D9Ertd341e, Scyl2, Acvr2b,
Fabp5, Ktn1, Ptp4a1, Hmgb3, Efnb1, Mat2a, Srsf2, E2f7, Akap19, Cnksr3, AI597468, Pxdn, Tpm1, Ryk, Dock11, Myl9, Actc1, Dsp, Fzd2, Sinhcaf, Col5a2, Anxa1, Rbp1, Tle4, Mettl27,
Igfbp4, Skp2, Tlcd3a, Zswim6, Map1b, Frmd6, Psmb8, Fcho2, Haspin, Arl2bp, Irak1, Phlda1, Ccdc34, Ccn2, Gas1, Dhrs13os, Bst2, Cnn2, Cadps2, Ercc5, Nsmaf, Fgfr1op2, Stx3, App, Sesn3,
Eif4g3, Zfp871, Ubqln2, Zfp1, Ramp2, Ina, Zfp518a, Pbx1, Gbp2, Gja1, Ube2e1, Acta1, Top1, Prnp, Cdh3, Axl, Prag1, Bpnt2, Limd1, Nol8, Cd24a, Polr3f, Sfrp2, Lims1, Mid1ip1,
Far1, Frmd4b, Elmo3, Cldn3, Rbms1, Kif1a, Pitx2, Ca2, Abhd17b, Anxa8, Fhl1, Rdh10, Prdm4, Tacstd2, Jak1, Pou3f1, Aif1l, Ap1m2, Arl4c, Ell2, AA517471

Gene set: TBX3-16767105
Study: PMID:16767105
